Neck pterygia
Homo sapiens, Human Phenotype Ontology gene annotations

Pterygia affecting the neck.

Identifier: HP:0009759
Synonyms: Neck pterygium
Parent terms: is a Pterygium

Genes with this phenotype in their diseases (2):
- CHRNG (cholinergic receptor nicotinic gamma subunit): autosomal recessive multiple pterygium syndrome (OMIM:265000)
- IRX5 (iroquois homeobox 5): craniofacial dysplasia - osteopenia syndrome (OMIM:611174, 5/7)
